Compound: FLUVALINATE
Species: Homo sapiens
Database: DSigDB
Evidence: PubChem bioassay activity

Targets (1):
- NR1H4 (nuclear receptor subfamily 1 group H member 4)
